# absent kidney medulla

Organism: Mus musculus
Source: Mouse Genome Informatics, Mammalian Phenotype annotations of single-gene genotypes

failure of the inner portion of the kidney, normally consisting of the renal pyramids, to form

Genes whose perturbation gives this phenotype (1):
- Ret (ret proto-oncogene): Ret<tm11(RET)Jmi>/Ret<tm11(RET)Jmi> PMID:16452504

Identifier: MP:0011438
Synonyms: absent renal medulla
Parent terms: is a abnormal kidney medulla morphology
